replication fork
Gallus gallus, Gene Ontology annotations

The Y-shaped region of a replicating DNA molecule, resulting from the separation of the DNA strands and in which the synthesis of new strands takes place. Also includes associated protein complexes.

Identifier: GO:0005657
Parent terms: is a cellular anatomical structure; part of chromosome
Child terms with annotated genes: DNA replication factor C complex (5); replisome (17); nuclear replication fork (31)
Aspect: cellular component
Evidence codes: IBA biological aspect of ancestor; IEA electronic annotation; ISS sequence or structural similarity

Genes annotated directly (9):
- BCL6 (BCL6 transcription repressor): colocalizes with, IEA; ISS PMID:10490843
- HMCES (5-hydroxymethylcytosine binding, ES cell specific): is active in, ISS; IBA; IEA
- MRE11 (MRE11 homolog, double strand break repair nuclease): located in, IEA; ISS
- PRIMPOL (primase and DNA directed polymerase): located in, ISS; IEA
- RAD51C (RAD51 paralog C): is active in, IBA
- RECQL5 (RecQ like helicase 5): is active in, IEA
- RTFDC1 (replication termination factor 2 domain containing 1): located in, IEA; ISS
- SHMT1 (serine hydroxymethyltransferase 1): is active in, IEA
- TYMS (thymidylate synthetase): is active in, IEA

Genes annotated directly: is active in, IBA | located in, IEA (6):
- RAD51B (RAD51 paralog B)
- RAD51D (RAD51 paralog D)
- RADX (RPA1 related single stranded DNA binding protein X)
- TEX264 (testis expressed 264)
- XRCC2 (X-ray repair cross complementing 2)
- XRCC3 (X-ray repair cross complementing 3)

Genes annotated directly: located in, IEA (10):
- PCNA (proliferating cell nuclear antigen)
- DONSON (downstream neighbor of SON)
- DNMT1 (DNA methyltransferase 1)
- NBN (nibrin)
- H2AX (H2A.X variant histone)
- UHRF1 (ubiquitin like with PHD and ring finger domains 1)
- RAD18 (RAD18, E3 ubiquitin protein ligase)
- UBE2B (ubiquitin conjugating enzyme E2 B)
- WRN (Werner syndrome RecQ like helicase)
- TP53BP1 (tumor protein p53 binding protein 1)

Further genes annotated to more specific terms (34):
MCM10, LOC107054982, RFC5, POLD1, PRPF19, SMARCA5, PARP1, BAZ1B, RFC4, TIMELESS, TIPIN, PRIM2, BCAS2, RFC1, POLD3, SMARCAD1, ZRANB3, ETAA1, POLD4, RPA2, SMARCAL1, POLA2, PRIM1, PLRG1, XPA,
RFC3, MMS22L, POLA1, TWNK, EME2, HELB, RFC2, RPA1, WDHD1
